Disease: combined oxidative phosphorylation deficiency 13
Species: Xenopus laevis
Database: Alliance of Genome Resources disease annotations
Description: A combined oxidative phosphorylation deficiency characterized by development of severe neurological impairment in the first months of life that has material basis in homozygous or compound heterozygous mutation in the PNPT1 gene on chromosome 2p16.1.
Identifier: DOID:0111467
Synonyms: COMBINED OXIDATIVE PHOSPHORYLATION DEFECT TYPE 13; COXPD13
Parent terms: is a autosomal recessive disease; is a combined oxidative phosphorylation deficiency
Evidence codes: IEA electronic annotation

Associated genes (1):
- pnpt1.S (polyribonucleotide nucleotidyltransferase 1 S homeolog): implicated via orthology, IEA based on PNPT1 (Hsa)
